Disease: Hereditary Sensory Autonomic Neuropathy, Type 5
Species: Homo sapiens
Database: DisGeNET, curated associations
UMLS: C0020075
Class: Disease or Syndrome

Associated genes (7):
- NGF (nerve growth factor): score 0.80; CTD, GENOMICS_ENGLAND, ORPHANET, UNIPROT; 6 papers
- NTRK1 (neurotrophic receptor tyrosine kinase 1): score 0.52; CTD, ORPHANET; 1 papers
- DNMT1 (DNA methyltransferase 1): score 0.30; CTD; 1 papers
- SCN9A (sodium voltage-gated channel alpha subunit 9): score 0.30; ORPHANET; 1 papers
- SCN10A (sodium voltage-gated channel alpha subunit 10): score 0.30; ORPHANET; 0 papers
- SCN11A (sodium voltage-gated channel alpha subunit 11): score 0.30; ORPHANET; 0 papers
- RETREG1 (reticulophagy regulator 1): score 0.30; CTD; 1 papers
